# PCSK9-LDLR complex

Organism: Bos taurus
Source: Gene Ontology annotations
Aspect: cellular component
Evidence codes: IEA electronic annotation

A protein complex consisting of the serine protease PCSK9 (proprotein convertase subtilisin/kexin-9) and a low-density lipoprotein receptor (LDLR). Interaction typically occurs through the epidermal growth factor-like repeat A (EGF-A) domain of the LDLR, and complex formation promotes degradation of the LDLR through the endosome/lysosome pathway.

Genes annotated directly (1):
- LDLR (low density lipoprotein receptor): part of, IEA

Identifier: GO:1990666
Synonyms: PCSK9.LDLR complex; PCSK9/LDL-R complex; PCSK9:low-density lipoprotein receptor complex
Parent terms: is a protein-containing complex
